enterocele
Rattus norvegicus, Alliance of Genome Resources disease annotations

A prolapse of female genital organ that is characterized by the descent of a peritoneal sac containing small bowel into the rectovagnial space causing a bulge in the posterior vaginal wall.

Identifier: DOID:1283
Synonyms: hernia; hernias
Parent terms: is a prolapse of female genital organ; is a rectal disease; is a Anatomical Pathological Conditions
Child terms with annotated genes: meningocele (4); Encephalocele (10); Abdominal Hernia (7); Diaphragmatic Hernia (57)
Evidence codes: IDA direct assay; IEA electronic annotation; IEP expression pattern

Associated genes (9):
- Myod1 (myogenic differentiation 1): marker, IEP PMID:21258934
- Nkx2-1 (NK2 homeobox 1): marker, IEP PMID:17245593
- Tgfb1 (transforming growth factor, beta 1): marker, IEP PMID:19635314
- Pax3 (paired box 3): marker, IEP PMID:15616818
- Aldh18a1 (aldehyde dehydrogenase 18 family, member A1): implicated via orthology, IEA based on ALDH18A1 (Hsa)
- Rxra (retinoid X receptor alpha): marker, IEP PMID:17270546
- Nos3 (nitric oxide synthase 3): marker, IEP PMID:7576705
- Col1a1 (collagen type I alpha 1 chain): implicated, IDA PMID:26578432
- Col3a1 (collagen type III alpha 1 chain): implicated, IDA PMID:26578432

Further genes annotated to more specific terms (75):
- Ace (angiotensin I converting enzyme)
- Add1 (adducin 1)
- Agtr2 (angiotensin II receptor, type 2)
- Aldh1a2 (aldehyde dehydrogenase 1 family, member A2)
- Alx4 (ALX homeobox 4)
- Atp7a (ATPase copper transporting alpha)
- Bmp4 (bone morphogenetic protein 4)
- Cbl (Cbl proto-oncogene)
- Cc2d2a (coiled-coil and C2 domain containing 2A)
- Cep290 (centrosomal protein 290)
- Ctag2 (cancer/testis antigen 2)
- Ctag2l1 (cancer/testis antigen 2 like 1)
- Ctag2l2 (cancer/testis antigen 2 like 2)
- Dll3 (delta like canonical Notch ligand 3)
- Eln (elastin)
- Ep300 (EP300 lysine acetyltransferase)
- Frem1 (Fras1 related extracellular matrix 1)
- Gata4 (GATA binding protein 4)
- Gata6 (GATA binding protein 6)
- Gon7 (GON7 subunit of KEOPS complex)
- Hmgn2 (high mobility group nucleosomal binding domain 2)
- Htr2a (5-hydroxytryptamine receptor 2A)
- Igf1 (insulin-like growth factor 1)
- Igf1r (insulin-like growth factor 1 receptor)
- Igf2 (insulin-like growth factor 2)
- Igfbp3 (insulin-like growth factor binding protein 3)
- Igfbp5 (insulin-like growth factor binding protein 5)
- Kif14 (kinesin family member 14)
- Kif7 (kinesin family member 7)
- Kit (KIT proto-oncogene receptor tyrosine kinase)
- Lage3 (L antigen family, member 3)
- Lcn2 (lipocalin 2)
- Lrp1 (LDL receptor related protein 1)
- Lrp2 (LDL receptor related protein 2)
- Mks1 (MKS transition zone complex subunit 1)
- Msx2 (msh homeobox 2)
- Myrf (myelin regulatory factor)
- Ndst1 (N-deacetylase and N-sulfotransferase 1)
- Nos2 (nitric oxide synthase 2)
- Notch3 (notch receptor 3)
- Nr2f2 (nuclear receptor subfamily 2, group F, member 2)
- Nup107 (nucleoporin 107)
- Nup133 (nucleoporin 133)
- Osgep (O-sialoglycoprotein endopeptidase)
- Pdgfra (platelet derived growth factor receptor alpha)
- Pitx2 (paired-like homeodomain 2)
- Pls3 (plastin 3)
- Ptger1 (prostaglandin E receptor 1)
- Ptgir (prostaglandin I2 receptor)
- Rpgrip1l (Rpgrip1-like)
- Scnn1a (sodium channel epithelial 1 subunit alpha)
- Scnn1b (sodium channel epithelial 1 subunit beta)
- Sftpa1 (surfactant protein A1)
- Sftpb (surfactant protein B)
- Slc6a4 (solute carrier family 6 member 4)
- Slit2 (slit guidance ligand 2)
- Slit3 (slit guidance ligand 3)
- Sod1 (superoxide dismutase 1)
- Sod2 (superoxide dismutase 2)
- Sox7 (SRY-box transcription factor 7)
- Tmem107 (transmembrane protein 107)
- Tmem216 (transmembrane protein 216)
- Tmem67 (transmembrane protein 67)
- Tnf (tumor necrosis factor)
- Tp53rka (Tp53 tumor protein p53 regulating kinase A)
- Tp53rkb (tumor protein p53 regulating kinase B)
- Tprkb (Tp53rk binding protein)
- Vangl1 (VANGL planar cell polarity protein 1)
- Vegfa (vascular endothelial growth factor A)
- Wdr4 (WDR4 tRNA N7-guanosine methyltransferase non-catalytic subunit)
- Wdr73 (WD repeat domain 73)
- Wt1 (WT1 transcription factor)
- Yrdc (yrdC N(6)-threonylcarbamoyltransferase domain containing)
- Zbtb16 (zinc finger and BTB domain containing 16)
- Zfpm2 (zinc finger protein, multitype 2)
